selenocysteine-tRNA ligase activity
Rattus norvegicus, Gene Ontology annotations

Catalysis of the reaction: tRNASec + L-Ser + ATP = Ser-tRNASec + AMP + diphosphate.

Identifier: GO:0098619
Parent terms: is a aminoacyl-tRNA ligase activity
Aspect: molecular function
Evidence codes: IEA electronic annotation; ISO sequence orthology; ISS sequence or structural similarity

Genes annotated directly (1):
- Sars1 (seryl-tRNA synthetase 1): enables, ISS; IEA; ISO
